microRNA set: TTF1
Species: Homo sapiens
Database: miEAA, miRTarBase mature

microRNAs (2):
hsa-let-7c-5p hsa-miR-155-5p
